Organism: Homo sapiens
Source: ChEA3 tissue library, circulatory
Content: genes co-expressed with the factor in samples of this tissue

Co-expressed genes (300):
AC009299.5, MTND3P23, RP3-393P12.1, SPATA13, DNAJC17, IGKV3D-20, CTD-3092A11.1, OR1D4, OR4N3P, CCDC191, TMEM232, LSM12P1, OR4K12P, ACTL9, OR2Z1, DDX39BP1, RP11-467J12.2, RCBTB2P1, OR2G6, GPR101, GPR151, RP11-90D4.4, NDUFS5P5, SMARCE1P1, RP1-57E3.1,
PPP1R26P2, RP5-967N21.7, FATE1, IRF2, RP11-79C23.1, LY6G6E, MAGEA2, RP11-449H3.3, KASH5, RP11-466H18.1, EEF1DP2, NUS1P1, BARX2, UBTFL5, SACK1C, RPL31P60, RPL26P9, RP11-647O20.1, ZNF619, OTX2, KLF2P4, RPL13AP5, AK3P4, RGS9, KLHL11,
AC243587.1, HMGN2P5, PHACTR2P1, OR5BP1P, SLC2A3P1, AC005351.1, OR6Y1, RP11-983G14.5, SSX9P, AC104772.1, AC107982.4, PTCHD3, TOP3BP1, CYP4A22, RP11-12A20.7, PRY, PRY2, RP11-71B7.1, CEP295, OR4G2P, MOXD2P, ASAH2B, USP9YP26, PLEKHG6, MTND5P25,
AF038458.4, RP11-466P24.5, OR5AL1, AP001258.5, CTD-2509G16.3, AC006445.1, RPL39P40, OR7G2, RP11-478H13.4, OR4V1P, ATP7B, TREML2, RP11-640N20.9, AC009091.1, NRSN1, AC005237.2, U82670.9, AC255093.2, TSPAN16, OR8J3, TRBV7-8, BTN2A2, GJB6, ALDH8A1, CTD-3018O17.5,
TNRC18P1, MUC15, GALK2, RP3-405J10.5, MTND5P23, RP4-775C13.3, PRR20C, PRR20A, PRR20B, PRR20D, PRR20E, RP11-114G11.3, ANKRD36B, GAGE12C, GAGE12D, LA16C-2F2.5, RARRES2P7, OR8B12, GJA10, SACK1E, APLF, GTF2H2C, ZNF658, POLA1, DPRXP1,
RP13-539F13.2, AC007679.4, HMGN2P20, VN1R2, RP11-108K3.5, CRPP1, AL031664.1, KRABD5P1, RPL29P32, MARK2P4, PRDM9, FOXI3, OR4D11, SPDYE19P, CNGA2, AC006499.4, POTEA, ZNF354B, BBOX1, TGS1, CASP8AP2, RPL23AP77, FER1L6, CTD-3006G17.2, CHEK2,
SEMA3E, RP11-810O3.2, AGGF1, THEM4, PRELID3BP4, REXO1L12P, RP11-430G17.1, CTC-308K20.4, FBXL2, TMSB10P1, RPL36AP43, MKRN3, RPLP1P13, AL162151.3, RALGAPA1P1, A2ML1, RRN3P2, LRRC27, FAM133CP, CTB-79E8.3, SLITRK3, RBMXL2, AC000041.8, HELQ, RPL30P2,
NUP210L, CELP, CDH22, RP11-635N19.2, AC108059.2, RP1-27O5.3, OR52S1P, RP13-279N23.2, RP11-1042B17.4, C9orf57, CCR3, AC007677.2, METTL14, COMMD3-BMI1, CPAP, RP11-252A24.2, DIS3L2P1, ZSCAN12, SPATA12, ALKBH8, RP11-359H3.4, MTND4LP1, AC013399.3, GPATCH2, RP3-405J10.2,
MAGEB10, CP, RP5-966M1.4, IL36RN, TMEM72, CTC-432M15.3, CDKL3, RP11-812I20.2, CCDC18, AP1AR, RP5-1121H13.1, LAMTOR3P2, ZNF830, MKNK2P1, A1CF, OR5M1, BP-2171C21.5, EIF4A1P11, OR2M3, RASL10A, MROH4P, IFITM5, RP11-34P13.16, RPL23AP32, RAG2,
RP3-407E4.3, SPO11, APELA, MAP3K4, RP11-3B7.7, PIGHP1, FTH1P22, OSBPL9, RP11-463C14.1, TSTD1, FRG1HP, USP6, VMAC, AC005255.3, DPYSL2, ATF1P1, RP11-692M12.5, SPAG11B, RP5-836E8.1, TEKT3, MORF4L1P7, CBX3P8, OR7E128P, NOXA1, CEP162,
KCNJ10, FCF1P7, TAAR6, VCPIP1, ZUP1, RP11-68I18.2, CTB-147N14.4, OR5K4, CYLC2, ATP1B1P1, RPS6KL1, NEUROD6, AC009237.10, MDH1B, MTND2P13, EVC2, RP13-619I2.2, RP11-480I12.2, LRRC24, PYCARD, RP11-128B16.5, POLN, ZZZ3, RP11-492I2.1, ACP5,
PFN1P3, COX6CP5, AFG1L, ANKRD28, ITGB1P1, AC007326.1, RPL36AP29, RP4-803A2.2, CEP152, ATG14, RP1-91J24.1, RP11-325L12.3, SLC23A1, AC078899.3, PARGP1, MED28P4, NIN, AC018512.1, AL353662.1, RP4-631H13.6, RP11-219G17.6, AP000889.1, INVS, RP11-443F16.1, TCHP

Transcription factor: NR2E1 (nuclear receptor subfamily 2 group E member 1)
